Organism: Homo sapiens
Source: miEAA, miRPathDB GO Biological process mature

microRNAs (79):
- hsa-miR-138-5p
- hsa-miR-29b-3p
- hsa-miR-19a-3p
- hsa-miR-200a-3p
- hsa-miR-132-3p
- hsa-miR-146a-5p
- hsa-miR-376c-3p
- hsa-miR-302a-5p
- hsa-miR-130a-3p
- hsa-miR-196b-5p
- hsa-miR-206
- hsa-miR-203a-3p
- hsa-miR-140-5p
- hsa-miR-15b-5p
- hsa-miR-198
- hsa-miR-16-5p
- hsa-let-7g-3p
- hsa-miR-182-5p
- hsa-miR-3191-5p
- hsa-miR-15a-5p
- hsa-miR-185-5p
- hsa-miR-101-3p
- hsa-miR-576-5p
- hsa-miR-9-5p
- hsa-miR-9-3p
- hsa-miR-892b
- hsa-miR-668-3p
- hsa-miR-199a-3p
- hsa-miR-204-5p
- hsa-miR-124-3p
- hsa-miR-125a-5p
- hsa-miR-27a-3p
- hsa-miR-155-5p
- hsa-miR-6838-5p
- hsa-miR-422a
- hsa-miR-490-5p
- hsa-let-7c-3p
- hsa-miR-34a-5p
- hsa-miR-125b-5p
- hsa-miR-7-1-3p
- hsa-miR-96-5p
- hsa-miR-199a-5p
- hsa-miR-26a-5p
- hsa-miR-128-3p
- hsa-miR-493-3p
- hsa-miR-195-5p
- hsa-miR-145-5p
- hsa-let-7c-5p
- hsa-miR-224-5p
- hsa-miR-429
- hsa-let-7a-5p
- hsa-miR-708-5p
- hsa-miR-4799-5p
- hsa-miR-3150a-3p
- hsa-miR-497-5p
- hsa-miR-133b
- hsa-miR-451a
- hsa-miR-4260
- hsa-miR-181b-5p
- hsa-miR-6763-5p
- hsa-miR-22-3p
- hsa-miR-585-3p
- hsa-miR-378a-3p
- hsa-miR-148a-3p
- hsa-miR-486-3p
- hsa-miR-214-3p
- hsa-miR-503-5p
- hsa-miR-21-5p
- hsa-miR-320c
- hsa-miR-200c-3p
- hsa-miR-200b-3p
- hsa-miR-205-5p
- hsa-miR-24-3p
- hsa-miR-181a-5p
- hsa-miR-126-3p
- hsa-miR-152-3p
- hsa-miR-141-3p
- hsa-miR-29a-3p
- hsa-miR-424-5p

microRNA set: positive regulation of protein kinase activity
